# BMS 191095

Organism: Homo sapiens
Source: Probes & Drugs

Targets (4):
- ATP5F1B (ATP synthase F1 subunit beta): biochemical pActivity 6.62
- ATP5F1C (ATP synthase F1 subunit gamma): biochemical pActivity 6.62
- ATP5F1D (ATP synthase F1 subunit delta): biochemical pActivity 6.62
- ATP5F1E (ATP synthase F1 subunit epsilon): biochemical pActivity 6.62
